Organism: Pseudomonas aeruginosa PAO1
Source: Gene Ontology annotations
Aspect: molecular function
Evidence codes: IBA biological aspect of ancestor; IDA direct assay; IEA electronic annotation

Genes annotated directly (2):
- sucC (succinyl-CoA ligase subunit beta): enables, IDA PMID:10671455; IEA; IBA
- sucD (succinyl-CoA ligase subunit alpha): enables, IDA PMID:10671455; IEA; IBA

GO term: succinate-CoA ligase (ADP-forming) activity
Catalysis of the reaction: ATP + succinate + CoA = ADP + succinyl-CoA + phosphate.
Identifier: GO:0004775
Parent terms: is a succinate-CoA ligase activity
